Disease: Charcot-Marie-tooth disease, axonal, type 2JJ
Species: Homo sapiens
Database: GenCC gene-disease validity submissions
Identifier: MONDO:0976227

Genes (1):
- BAG3 (BAG cochaperone 3): limited (autosomal dominant, Ambry Genetics)
